Hr96 (Hormone receptor-like in 96)
Drosophila melanogaster, TFLink, small- and large-scale evidence

Targets (9):
mRpL41, CG8079, Ptpmeg2, CG8892, HmgZ, so, CG34126, CG34126-RB, Mal-A5
